Organism: Homo sapiens
Source: ChEA3 tissue library, adipose
Content: genes co-expressed with the factor in samples of this tissue

Co-expressed genes (300):
ZNF845, ZNF813, ARHGAP11B, ZNF551, FAM86B3P, DGCR5, ANKRD42, UBE2Q2P16, RP11-69H7.2, SPDYE6, RP11-226E21.4, ZNF14, LIMD1, GUSBP1, ZNF234, RP11-212P7.1, RBBP4P1, MRPS31P5, MED23, L3MBTL3, LMBR1, DISC1, SLC35D4, ZNF252P, WFDC11,
GRK4, CTSV, DDI2, NEU3, DUSP28, PHF6, MNAT1, PHLPP2, GCNT2, ZNF654, BSN, VTI1A, ESYT3, CALM2P2, SPATA31C1, ZNF324, SUPT16HP1, TRAPPC8, WDR35, CGAS, ATP7A, AC004980.7, PLCL2, RSU1P1, RP11-608O8.2,
GALNT11, DNAJB5P1, RP11-134E15.2, NXF3, RP11-490H24.5, SHLD2P2, KRT8P15, CTC-329H14.1, TOX4P1, GLRX3P2, RP11-889L3.1, TMC1, RP5-837J1.1, OTOGL, RP11-288G3.3, TANC2, ENPP7P9, AC012512.1, ABHD17AP4, RP11-411B6.6, NLRP12, ABHD11, NBPF12, MOV10L1, CEP295,
ACTR8, UBE2HP1, KNOP1, R3HCC1L, LMTK2, ZNF585A, TSSK6, GPN2, FZD3, EPHA1, ZNF77, TBC1D31, STARD5, PARP11, RP11-468E2.2, ATP11B, SP6, RAG1, TMC2, FKBP9P1, ZNF8, C2orf42, FAM220A, CATSPERH, CTD-3092A11.1,
TCAP, RAC1P2, SNHG33, ZNF689, PALM2AKAP2, GLUD2, HSPA4L, TMEM130, SIRPB2, TERF1, NBAS, MANSC1, ZNF432, KCTD6, SRRD, SYT2, PM20D2, TTC4, HSD3BP5, ARSK, ZNF438, ARHGAP18, ZNF391, FLVCR1, SUGT1,
BLOC1S5, ZNF721, AHI1, CHD7, NSUN4, LRIG2, UBE3A, TTC13, DNAAF10, ZNF790, LAT, FAM229B, MTERF1, RALGPS1, UIMC1, CD38, UTP14A, NHSL1, ZNF653, DOCK5, NDC80, ZNF322, DIPK2A, HAPSTR1, MROH8,
STK3, PDZK1IP1, CCDC90B, SBNO1, DNAJB12, ANKRD44, SANBR, NAA35, DPY19L4, RWDD2A, ZNF468, ZNF202, MRPL3, RBMXL1, TRPC1, L3HYPDH, LTN1, ZNF507, AGGF1, HEMGN, DUSP19, FER, WRN, SLC9B2, ACTR5,
DFFA, HERC4, TRIP11, ZNF701, CST7, TTBK2, MAP3K1, NPIPA7, ZNF773, PHAF1, GPATCH2L, ZNF543, DNM1P46, EIF4ENIF1, RINT1, KIF27, ELOA, LSM5, MFAP3, RPL7L1, MITD1, RFX7, ZBED6, MCPH1, CLK3,
ALG10, BCS1L, ZNF808, CTD-2331H12.8, COQ7, ZNF525, PAQR5, CAMSAP2, TMF1, POLB, CSNK2A1, ZNF283, SMIM8, CSPG4P12, ZNF614, SLC49A4, TMEM216, SLC33A1, METTL15, HLTF, RAD51D, EXOC2, ZNF649, TRAPPC2, HDX,
GAPVD1, ZNF605, GUSBP2, DNAH14, KLHL42, CSNK1G1, MED6, LCORL, EDRF1, TTC21B, CSNK1G3, ZNF816, ZNF573, SOS2, ZNF417, RBSN, VIRMA, TAOK1, PARGP1, MUTYH, RP11-177B4.1, HOXA3, USP15, ZNF154, FGD6,
PPP2R2D, ZBTB25, ARK2N, EAF1, SPPL2A, IFT38, ZNF81, PARG, ZNF141, DDHD1, TTPAL, TIMM23B, NAA15, PLA2G4E, C2orf68, ZNF699, MTAP, RP11-458D21.5, TLR4, PALB2, CRLF3, FER1L5, ZBTB35, ANKRD26, NSUN3,
TET1, FRG1HP, TUNAR, SMIM10L1, ZRANB1, TBC1D20, FAM199X, NBPF1, SRA1, SNAPC3, PRIM2, INSL6, ARFGEF2, GDAP2, UBA6, LRRC37A15P, FAM91A1, DPH3, BMS1, TANGO6, ZNF646, ZNF718, RIC1, PUS7L, NOL10

Transcription factor: ZNF28 (zinc finger protein 28)
